Gene list: GOBP_TRANSCRIPTION_INITIATION_AT_RNA_POLYMERASE_II_PROMOTER
Species: Homo sapiens
Database: MSigDB 2026.2.Hs, GO biological process
Description: transcription initiation at RNA polymerase II promoter
Exact source: GO:0006367

Members (209):
AICDA, APEX1, APOBEC1, APOBEC2, APOBEC3A, APOBEC3C, APOBEC3F, ARID1A, ARID1B, ARID5B, ARMC5, ASH2L, ATAD2, ATAD2B, ATF2, BRD7, CAND1, CCNH, CDK4, CDK7, CDK9, CREB1, CTCFL, CTNNBIP1, DHX36,
DPY30, DR1, DRAP1, E2F2, E2F3, EGR1, ELOA, ELOB, ELOC, EP300, EP400P1, ERCC2, ERCC3, ESR1, FAM47E, FOXO1, GLYR1, GTF2A1, GTF2A1L, GTF2A2, GTF2B, GTF2E1, GTF2E2, GTF2F1, GTF2F2,
GTF2H1, GTF2H2, GTF2H2C, GTF2H2C_2, GTF2H3, GTF2H4, GTF2H5, HDAC3, HEMK2, HEY2, HMGB1, HNF1A, HNF1B, INTS1, INTS10, INTS11, INTS12, INTS13, INTS14, INTS15, INTS2, INTS3, INTS4, INTS5, INTS6,
INTS7, INTS8, INTS9, KAT2B, KAT7, KAT8, KDM1A, KDM1B, KDM5A, KMT2A, L3MBTL3, MACROH2A1, MAZ, MED1, MED10, MED11, MED12, MED13, MED14, MED15, MED16, MED17, MED18, MED19, MED20,
MED21, MED22, MED23, MED24, MED25, MED26, MED27, MED28, MED29, MED30, MED31, MED4, MED6, MED7, MED8, MED9, MEN1, MNAT1, MYC, MYOCD, NCOR1, NCOR2, NFKB1, NFKBIA, NKX2-5,
NOC2L, OGG1, PADI2, PAXIP1, PHF2, PIAS1, POLR2A, POLR2B, POLR2C, POLR2D, POLR2E, POLR2F, POLR2G, POLR2H, POLR2I, POLR2J, POLR2K, POLR2L, POLR2M, PPARGC1A, PPM1D, PPP2CA, PPP2R1A, PRMT3, PSMC6,
PWWP2A, RBBP5, RBM14, RBX1, SAMD1, SGF29, SIN3A, SIN3B, SIRT7, SMARCA4, SMARCB1, SMARCD1, SPHK2, SPI1, SRF, SUB1, SUMO1, TAF1, TAF10, TAF11, TAF11L10, TAF11L11, TAF11L12, TAF11L13, TAF11L14,
TAF11L2, TAF11L3, TAF11L4, TAF11L6, TAF11L7, TAF11L8, TAF11L9, TAF12, TAF13, TAF1L, TAF2, TAF3, TAF4, TAF4B, TAF5, TAF6, TAF6L, TAF7, TAF7L, TAF8, TAF9, TBP, TET1, TET2, TET3,
THRA, TP53, TRMT112, USP21, VPS72, WBP2, WDR5, ZNF451, ZNHIT1
